Organism: Homo sapiens
Source: Harmonizome dataset GO Biological Process Annotations
Set type: biological process
Association: gene-biological process associations from curated gene annotations
Measurement: association by literature curation

Genes (51):
NETO1, GRIN2A, RIMS1, PPP3CA, S1PR2, PRKCZ, SLC17A7, RAB3GAP1, SLC29A1, MAPK8IP2, STX1A, CUX2, LRRK2, GRIK1, NLGN2, PTK2B, DLG4, SHANK1, NPY2R, RIMS2, NRXN1, BDNF, CDK5, DRD4, SEZ6,
MECP2, GRIN1, GRIN2C, ADORA1, ATXN1, NLGN3, GHRL, SNCA, GRIN2B, CELF4, CHRNA3, NLGN4X, GRID2, MEF2C, P2RX4, GRIK5, HCRT, OPRM1, PTEN, MTMR2, GRIK2, STX1B, RELN, NPFF, SHANK3,
NLGN1

Gene set: regulation of excitatory postsynaptic membrane potential
Any process that modulates the establishment or extent of the excitatory postsynaptic potential (EPSP) which is a temporary increase in postsynaptic potential due to the flow of positively charged ions into the postsynaptic cell. The flow of ions that causes an EPSP is an excitatory postsynaptic current (EPSC) and makes it easier for the neuron to fire an action potential. (Gene Ontology, GO_0060079)
Link: http://amigo.geneontology.org/amigo/term/GO:0060079
